Organism: Homo sapiens
Source: miEAA, miRWalk GO mature

microRNAs (38):
hsa-let-7b-5p, hsa-let-7e-5p, hsa-miR-103a-3p, hsa-miR-1180-3p, hsa-miR-1226-3p, hsa-miR-124-3p, hsa-miR-125b-5p, hsa-miR-128-3p, hsa-miR-130b-3p, hsa-miR-132-3p, hsa-miR-148b-3p, hsa-miR-16-5p, hsa-miR-17-5p, hsa-miR-182-5p, hsa-miR-183-5p, hsa-miR-186-5p, hsa-miR-18a-5p, hsa-miR-192-5p, hsa-miR-196b-5p, hsa-miR-19b-3p, hsa-miR-23b-3p, hsa-miR-26b-5p, hsa-miR-296-3p, hsa-miR-29b-3p, hsa-miR-30a-5p,
hsa-miR-30c-2-3p, hsa-miR-30e-5p, hsa-miR-324-3p, hsa-miR-324-5p, hsa-miR-335-5p, hsa-miR-340-5p, hsa-miR-450a-5p, hsa-miR-484, hsa-miR-652-3p, hsa-miR-744-5p, hsa-miR-877-5p, hsa-miR-93-5p, hsa-miR-98-5p

microRNA set: GO0048511 rhythmic process
